# endoplasmic reticulum-endosome membrane contact site

Organism: Danio rerio
Source: Gene Ontology annotations
Aspect: cellular component
Evidence codes: IBA biological aspect of ancestor; ISS sequence or structural similarity

A contact site between the endoplasmic reticulum membrane and the endosome membrane.

Genes annotated directly (2):
- mospd2 (motile sperm domain containing 2): is active in, IBA
- stard3 (StAR related lipid transfer domain containing 3): is active in, IBA | located in, ISS

Identifier: GO:0140284
Synonyms: ER-endosome membrane contact site
Parent terms: is a endoplasmic reticulum-endolysosomal membrane contact site
